Organism: Arabidopsis thaliana
Source: Gene Ontology annotations
Aspect: molecular function
Evidence codes: IBA biological aspect of ancestor; IEA electronic annotation; ISS sequence or structural similarity

Genes annotated directly (2):
- SRS (Seryl-tRNA synthetase): enables, IEA; IBA; ISS PMID:16107332
- AT5G27470: enables, IEA; ISS; IBA

GO term: serine-tRNA ligase activity
Catalysis of the reaction: ATP + L-serine + tRNA(Ser) = AMP + diphosphate + L-seryl-tRNA(Ser). Also catalyzes the formation of L-seryl-tRNA(Sec) from tRNA(Sec), the special tRNA for selenocysteine.
Identifier: GO:0004828
Synonyms: seryl-tRNA synthetase activity
Parent terms: is a aminoacyl-tRNA ligase activity
